double-strand break repair (GO:0006302)
Caenorhabditis elegans, WormEnrichr library GO Biological Process GeneRIF

Set type: genes linked to the term through PubMed papers that mention both

Genes (21):
mrt-1, smc-6, ztf-8, smc-5, ufd-2, wrn-1, lin-61, helq-1, jmjd-5, polq-1, brd-1, rtel-1, spr-5, set-2, fkb-6, rad-51, sun-1, brc-1, rfs-1, cku-70, dna-2
